Relations of Homo sapiens DEPDC5 in curated interaction databases, through Pathway Commons

DEPDC5 interacts with ATF2 (BIND) [PMID 15546613]; BMT2 (IntAct/BioGRID) [PMID 28514442, 33961781]; CCT3 (IntAct/BioGRID) [PMID 32296183]; CDC5L (IntAct) [PMID 31413325]; DENND4A (BIND) [PMID 14980218]; DPPA3 (IntAct/BioGRID) [PMID 32296183]; E2F1 (BIND) [PMID 11799066, 11799067]; E2F4 (BIND) [PMID 11799066, 11799067, 15525513, 15782160]; ESR1 (BIND) [PMID 16009131]; FEM1B (BioGRID) [PMID 32941802]; FOXA1 (BIND) [PMID 16009131]; GLA (BioGRID) [PMID 33961781]; H2BC9 (IntAct/BioGRID) [PMID 30021884]; H3-4 (BIND) [PMID 15680324]; HEATR6 (BIND) [PMID 16009131]; HNF4A (BIND) [PMID 14988562]; ITFG2 (IntAct/BioGRID) [PMID 28199306, 28514442, 33961781]; JUN (BIND/IntAct) [PMID 15546613, 25609649]; KICS2 (IntAct/BioGRID) [PMID 28199306, 28514442, 33961781]; KPTN (IntAct/BioGRID) [PMID 28199306, 28514442, 33961781]; LAMP1 (BioGRID) [PMID 28199306]; LMO1 (BioGRID) [PMID 33961781]; MAD2L1 (IntAct/BioGRID) [PMID 32296183]; MAD2L2 (IntAct/BioGRID) [PMID 32296183]; MEOX2 (BioGRID) [PMID 32296183].
DEPDC5 interacts with MIOS (IntAct/BioGRID) [PMID 28199306, 28199315]; MTMR9 (IntAct/BioGRID) [PMID 32296183]; NPRL2 (IntAct/DIP/BioGRID) [PMID 23723238, 25263562, 25366275, 25936802, 28199306, 28199315 and 2 more]; NPRL3 (IntAct/DIP/BioGRID) [PMID 23723238, 25263562, 25366275, 28199306, 28199315, 33961781]; POLR2A (BIND) [PMID 15899964, 16009131]; RBL2 (BIND) [PMID 15525513]; RELA (BIND) [PMID 14527995]; RRAGA (IntAct/DIP/BioGRID) [PMID 23723238, 25366275, 25936802]; RRAGB (IntAct/BioGRID) [PMID 23723238, 28199315]; RRAGC (IntAct/DIP/BioGRID) [PMID 23723238, 25366275, 28199315]; RRAGD (BioGRID) [PMID 26582740]; SESN2 (BioGRID) [PMID 28199306]; SP1 (BIND) [PMID 14980218]; SYT17 (IntAct/BioGRID) [PMID 32296183]; SZT2 (IntAct/BioGRID) [PMID 28199306, 28199315, 28514442, 33961781]; TAF1 (BIND) [PMID 15899964]; TOP3B (BioGRID) [PMID 35748872]; TP53 (BIND) [PMID 14980218]; USP2 (IntAct/BioGRID) [PMID 32296183]; VIRMA (BioGRID) [PMID 29507755]; WDR24 (IntAct/BioGRID) [PMID 23723238, 28199306, 28199315]; WDR59 (BioGRID) [PMID 28199306]; YWHAE (BioGRID) [PMID 35271311]; YWHAZ (BioGRID) [PMID 35271311]; ZNF414 (BioGRID) [PMID 26186194, 33961781].
DEPDC5 interacts with ZUP1 (BioGRID) [PMID 29576527].
DEPDC5 is in a complex with MIOS (CORUM) [PMID 23723238]; NPRL2 (IntAct/CORUM) [PMID 14681455, 23723238]; NPRL3 (IntAct/CORUM) [PMID 14681455, 23723238]; SEC13 (CORUM) [PMID 23723238]; SEH1L (CORUM) [PMID 23723238]; WDR24 (CORUM) [PMID 23723238]; WDR59 (CORUM) [PMID 23723238].